Relations of Homo sapiens MFSD12 in curated interaction databases, through Pathway Commons

MFSD12 interacts with ADRB2 (IntAct/BioGRID) [PMID 28298427]; BSCL2 (BioGRID) [PMID 33961781]; CALCOCO2 (BioGRID) [PMID 33545068]; CD79A (IntAct/BioGRID) [PMID 32296183]; CRELD1 (BioGRID) [PMID 33961781]; GPR17 (BioGRID) [PMID 33961781]; LDLRAD1 (BioGRID) [PMID 33961781]; LPAR1 (IntAct/BioGRID) [PMID 28514442]; MAP1LC3B (BioGRID) [PMID 33545068]; NIPAL1 (BioGRID) [PMID 33961781]; NPC1 (BioGRID) [PMID 33144569]; OPRL1 (BioGRID) [PMID 33961781]; PMEL (IntAct/BioGRID) [PMID 28514442, 33961781]; RHOA (BioGRID) [PMID 31871319]; RIGI (BioGRID) [PMID 32513696]; SCN4A (BioGRID) [PMID 33961781]; SLC22A4 (BioGRID) [PMID 33961781]; SLC22A9 (IntAct/BioGRID) [PMID 28514442, 33961781]; SLC26A6 (BioGRID) [PMID 33961781]; SLC39A4 (IntAct/BioGRID) [PMID 26186194, 28514442, 33961781]; SLC5A6 (BioGRID) [PMID 33961781]; SLCO4C1 (BioGRID) [PMID 33961781]; SSMEM1 (IntAct/BioGRID) [PMID 32296183]; SYPL2 (IntAct/BioGRID) [PMID 28514442, 33961781]; TMEM14B (IntAct/BioGRID) [PMID 32296183].
MFSD12 interacts with TMEM169 (BioGRID) [PMID 33961781]; TOP3B (BioGRID) [PMID 35748872]; TSPAN15 (BioGRID) [PMID 33961781]; TSPAN31 (BioGRID) [PMID 33961781]; TTYH1 (BioGRID) [PMID 33961781]; UPK1A (BioGRID) [PMID 33961781].